Organism: Homo sapiens
Source: HGNC gene groups

Members (7):
TRAF6, TRAF7, TRAF5, TRAF4, TRAF1, TRAF2, TRAF3

Gene group: TNF receptor associated factors (TRAF)
TNF receptor associated factors also known as TRAFs are a family of proteins primarily involved in the regulation of inflammation, antiviral responses and apoptosis.   Currently, seven TRAF proteins have been characterized in mammals : TRAF1, TRAF2, TRAF3, TRAF4, TRAF5, TRAF6 and TRAF7.  Except for TRAF7, these proteins share a relatively conserved secondary structure, including a namesake C-terminal TRAF domain that mediates interactions with other signaling components such as the transmembrane TNF receptors and CD40. References: PMID:30214450.
Identifier: HGNC group 1056
